cd8.Tcell
Mus musculus (genes given as human orthologs), Harmonizome dataset BioGPS Mouse Cell Type and Tissue Gene Expression Profiles

Set type: cell type or tissue
Association: gene-cell type or tissue associations by differential expression of gene across cell types and tissues
Measurement: gene expression by microarray

High expression (1267):
SIDT1, ZNF112, CTSW, GPR65, GPR68, VAV1, TAPBPL, PTPN22, DOCK2, TMEM61, SCML4, ZNRF2, ADCY7, NLRC5, NLRC3, PIK3R5, GRAP2, TXK, ANKRD44, IKZF1, RASSF5, IL2RB, SLC28A2, NKG7, ORAI2,
ARHGAP30, KLRD1, LYST, CD7, PKNOX1, FAM78A, PRKCH, IL27RA, IL7R, CCND2, SELL, ADGRG5, IGH, NUP210, TSPYL3, PIM2, STAT5A, ATM, CMAHP, CDAN1, EPSTI1, SLC17A9, RASSF2, ADRA1A, SSH2,
GBP2, ARL4C, STAT1, OR3A3, PRDM15, SLC12A7, EML3, TAGAP, CHD4, FNBP1, RNF213, PTX4, LEF1, IL17RA, KLHL6, RAPGEF6, NELFB, PLCG1, ITGB7, STK10, TOX4, MOB3A, UGCG, MED12, RASAL3,
PELI1, ATP11B, XRN2, STK4, SELPLG, MTA3, CDK17, GRAMD2B, NUMA1, GIMAP3P, NT5C, AKAP13, MPPE1, RFX1, KPNA4, GRAMD1A, AEBP2, GTPBP1, DOCK10, S1PR4, CHORDC1, BRF1, ZAP70, ARHGAP9, PAK2,
SMAP2, IL21R, STK38, CHD2, CD27, CD8B, TRPC4AP, TRMT1, AXIN1, ARHGAP45, DGKA, SMCHD1, RINL, SUPT5H, ARHGEF18, SEMA4A, DPH2, TMC6, B4GALNT1, ATP1B3, ABTB2, ARB2A, SKAP1, ELF1, ACTR5,
SLA2, SP110, IKBKB, COX7A2L, LY6G5B, SLC26A11, TRAPPC14, CEPT1, AP1G2, PUS3, TOP2B, STAT6, CCR7, HLTF, UNKL, PGPEP1L, RAC2, IPCEF1, GRK6, TPR, AKAP8, ITGAE, TAP2, SASH3, CAPZA1,
KIF21B, NOP53, HNRNPUL2, INPP5B, ARHGDIB, CCDC125, RASGRP2, WDR1, RIOX2, ARHGEF3, INPP1, ZBTB25, ALS2CL, RHOH, CDC42SE1, AKNA, EVL, RSBN1, CRLF3, ADD3, GIMAP4, FGFR1OP2, ZGPAT, CD3G, ALKBH4,
CIZ1, GTF2IRD2, ETS1, DEF6, IL18R1, GALNT6, CRTAM, MSMB, CNR2, KLHDC1, DPH5, CD247, TMEM185B, ATP10D, LIME1, TBXA2R, GPR18, CST7, THADA, SHLD1, CD8A, RIGI, GPR174, CD3D, TRAF1,
LCK, LIMD2, CBY2, C8orf74, ATP8B4, CD69, TMEM71, HCST, GIMAP8, LDLRAP1, AGTPBP1, KLRK1, CD5, CD6, CD2, ITK, PIK3CD, SLAMF6, TBX6, CCR9, OR10K2, CCDC88C, HSH2D, LMNTD1, STAT4,
MAP3K14, NUP210L, JCHAIN, THEMIS, LFNG, LAX1, XCL1, SLC18A3, WDR89, PIK3C3, ANAPC13, IFNAR2, DTX1, THY1, DNAH8, CACNG8, CD48, TMC8, KBTBD11, EIF3H, COMMD8, TPST2, LRIT3, RASA3, NSUN5,
ENTREP3, SIRT7, GLIPR2, ZBTB32, CDIPT, SLC2A13, PRKD2, STAG2, GIMAP6, FRMD8, TRAPPC12, FRMD7, VSIR, ZNF394, RPL9, ARHGEF1, TEKTIP1, HK1, PRXL2C, SHISA5, SHARPIN, ADAM10, SATB1, MED1, VPS16,
DEFB129, HACL1, DPP4, STK17B, TRIM5, RAB8B, SUGCT, RBM10, RBCK1, TAP1, HDAC7, XKR7, ARL6IP5, DNAJB1, NSA2, RPL37A, CCM2, CCDC88B, SPATA13, SURF2, IL12RB1, FBXL14, HP1BP3, SPN, SPAG4,
VCPKMT, ZBP1, LYPLA2, MAP4K2, CDK11B, SMG9, PRP4K, FGD3, EIF3F, SMG1, ANXA6, MITD1, TAF1C, TCP11L2, GBP7, RNF123, LEPROTL1, KHNYN, FAM107B, UBE2R2, MTMR1, RPL12, LRCH3, NFATC3, ALG11,
TLK1, TRAPPC8, GPR15, RPS3, MYO9B, EEIG1, USE1, FAM241A, VPS37B, PSME1, C16orf54, AKAP8L, SETX, ADAMTS10, ZNF761, CSNK1G1, MICAL1, BLTP1, LY75, WIPF1, SEPTIN14, LSP1, MTA2, REXO4, CYTH4,
C21orf91, PDK1, USP24, FAM53B, DDI1, MTHFD1L, DLL4, DBNL, NSMAF, RPL41, FAAP100, PPP1CA, APEH, DENND1C, B3GALT4, CASP8, PRPS2, CXCR4, MADD, CYTH1, LAT, OTOA, GZMM, DFFB, WRNIP1,
PRKDC, IKZF5, TNRC6C, TREML2, EXOSC4, TRIM21, RNF125, ARHGAP4, GIMAP7, MIA2, OR5A1, ITGA4, CD28, GRIN3B, TIPE2, INPP4B, CD53, TIGD2, SIT1, RGS14, PDCD1, SUN2, CARD6, SYTL3, MFNG,
CD3E, CLCF1, MYO1G, ZFP36L2, TRAT1, GIMAP5, GIMAP1, BATF, CYTIP, IKBKE, TBX21, SLC16A5, TNFRSF18, NEMP2, RUNX3, COG5, TOX, GLI3, PGLYRP2, IL16, LTB, PARVG, RAB37, SH2D2A, DUSP2,
SEMA4F, BCL11B, NOTO, CIB4, WAS, GPR171, ERICH1, RAB19, HLCS, YJU2B, LRRC8C, VPS13D, ITGB2, ACP5, IFIT3, NOD1, ZDHHC18, PTGDR, PIK3IP1, PSMB9, ACER1, OR52B4, ZDHHC20, JAK3, MIER1,
KCNJ8, PDE12, FAM13B, NUDT16L1, NOBOX, PARP9, RBM22, THAP12, MRPL19, MYH9, ATG12, ZC3HAV1, HLA-A, BBS9, CDH12, GTF2I, WRN, EP400, METTL23, E4F1, OR3A1, DNAJC15, TRMT61A, KLF2, DDB2,
ZFP62, RFX7, ATRX, GORASP1, NSD3, ISY1-RAB43, KIAA2013, TP53, TANC1, TEC, BTG1, CHD1, DOCK11, SLC16A8, PPM1H, ADAR, IK, ZNF292, RANBP2, HUS1B, CD52, MFAP1, RGS3, PTPN18, NINL,
RBM42, PTPRC, ESYT2, RPRD2, KMT2A, NR2C2AP, BDP1, ANKRD34C, FZR1, SNAPC4, POLR3B, ERAP1, SIPA1, MRPL24, PARP14, VRK3, ACTR3, TNIP1, DYRK2, RBM5, POLI, IRF1, MOGS, RPL18A, TRMT1L,
GPR26, ASB6, OR6C3, SIGIRR, UNC13D, CHD7, ASTN2, PSME2, TWF2, FLI1, LNPEP, ZNF519, UBA7, INO80, TRIM26, RPL6, ELF2, BCL2L11, CNN2, DHX8, PPP1R18, SEMA4D, NFKB1, ZFAT, AAK1,
HTT, CA1, GVINP1, P2RY10, ZNF689, SUSD5, AQR, RPL27, LHX1, LETMD1, RNF114, FAM32A, IL24, SLC6A19, GNG3, KDM7A, HNRNPF, PIGO, ZSCAN5B, MBNL1, KDELR1, MDN1, FBXO28, DDX10, CNNM3,
ARPC4, FAU, PNRC1, NT5C1A, SUPT4H1, FAM53A, GALNT12, UIMC1, TNFSF8, RBL2, NFATC1, SMC4, ARRB2, AMBRA1, TMEM74B, ARID5A, SAFB2, IFNAR1, CXCR3, OGA, PSMB11, PSMB8, TSC22D3, FYB1, MIDEAS,
SH3BP1, DDX27, QRICH1, RPUSD4, PPP2R5A, ZBTB2, PSTPIP1, FAM117A, TRMT112, NOM1, DAPL1, RBM38, HIPK1, HOXA2, ADGRE5, RSPRY1, RPS15, DR1, PRMT9, ANKRD10, FARSA, RPS6KA1, OXA1L, LYG2, MTMR12,
ROCK1, SP3, ABTB3, ZNF777, ACSL5, ARID4A, CORO1A, ZNF609, RPLP2, TAPBP, CSK, PTPRCAP, ZBTB48, SGSH, S1PR1, TLN1, PRR3, OR8B4, SLC9A8, BICDL1, PTPN6, LY9, TTC24, ABCA7, AKIRIN1,
FAM219B, ITSN2, CTCF, ITPKB, PSMB1, BSX, TBC1D21, UBAC2, RNF38, EEF2, RMND5B, SAMD9L, ICAM2, NMI, YY1, TMEM131L, CARD11, SLA, DIAPH1, BCL2, CLEC9A, ZC3H12D, KLK8, CLDND2, HVCN1,
PRG2, CALHM6, CYP17A1, UCP3, CCL5, PEAR1, CD160, LYPD6B, LOC81691, PUS7L, DDX46, ANKHD1, GZMB, LEAP2, FAAH, ARR3, IL38, REN, RGL2, MAP3K12, POU2AF2, OR9Q2, NCOR1, RIOX1, CYTH2,
IRF9, AAR2, TDRP, BCL7B, USP36, RABGGTA, EIF4B, RPL23, PKDREJ, RNF166, CHD1L, CD84, SS18, KCNJ14, FBXO38, SPICE1, DNAJC7, HLA-E, OR2AT4, LMBR1L, COTL1, PSMB10, HACL2, ARHGEF6, RPS7,
GATD1, SLC44A2, REXO1, RSBN1L, RCC2, CPNE1, UTP14A, PPP1R13B, IDUA, CHD8, USP20, NUB1, DLEC1, BAHD1, ZNF488, SARAF, PAPOLG, TBL1XR1, MAP4K1, SEC24C, CBX4, JPT1, LECT2, CXXC1, NFRKB,
DGLUCY, RXFP2, ZYG11A, PFKL, MTERF1, PNKP, LAPTM5, BCOR, CXorf38, KCNA10, TCF7, ARID1A, ATG16L2, NLRP6, MBD2, SMAD7, EMG1, CASP2, RFLNB, REG4, APC2, VPS28, FOXN2, GIPR, TEX44,
ENTR1, MARK2, TMEM268, CARS1, KCNJ1, RMND5A, POLR3C, RICTOR, FOXP1, MTRFR, TMEM229B, CNOT2, ESCO1, RLF, XTBD1, TET3, TNP1, ZHX2, ANKRD33, EIF3E, UQCC3, GRAP, RPL8, HTR5A, MEPCE,
GMFG, SRPK1, SNF8, FRAT2, CD37, ZNF746, RACK1, ERCC4, CCL4, TENT4B, ARHGAP27, PNPLA7, NCBP3, ABLIM1, BBC3, IFITM5, GIP, KLF13, CDK2AP2, RAB43, ZNF174, IER5, RPS3A, ROM1, NXPH2,
OR10G4, C3orf38, NAP1L4, FCER1A, SP4, ANKRD13A, DDX47, DSCR8, MCM3AP, TAOK2, NSD1, NAA30, DDX54, DOCK8, TOR4A, BACH2, WDR82, RPS10, LBR, BAZ1B, ANKLE2, CBL, SETD4, SLC35B3, NOL9,
FASTKD2, HPS1, CCL22, KLK9, GMIP, SELENOT, TP53INP1, RNF40, CDK13, USP38, AUP1, GPBP1, USP25, KANSL1, PCNX3, FBXL6, PLCXD1, RCSD1, OR51F2, SH3GL1, IL4R, RNF148, ARF6, RAB21, TMIE,
KCNN4, ST6GAL1, ERBB4, NIPBL, USP26, MALT1, PAXBP1, SH3KBP1, GFI1, TAF8, BCDIN3D, ITGAX, MZB1, EOMES, FKBP15, HLA-DOA, WDR4, ERMAP, TESPA1, SLC14A1, LPXN, HLA-DMA, GPR183, DNAJC5B, MYB,
ACAP1, CD274, TRAF5, ACBD7, HDHD5, CCDC82, TMCO4, HYI, ICE2, SPEG, NUP153, MACF1, TMEM108, EXOC2, RNF138, SQSTM1, KCNF1, MOB1A, PDE3B, TNFSF15, VASP, SLX9, RNF146, CDC40, CATSPER3,
DHX37, CIITA, VPS8, NDOR1, KCNA3, MTG2, TIMP4, UTP11, ELK4, PDCD4, SMC1A, TOMM20L, BRPF1, ROPN1, CNGA1, CDC42, ZXDA, IRF3, CCDC166, TAS1R3, RBM43, HHIPL2, HAO1, DOK2, RANBP17,
WASHC3, FYN, TNFRSF25, RPL18, RANBP3, DUSP10, TCF12, ERP27, NEDD9, NCKAP1L, TTC13, GPSM3, OR2T1, TK2, CEP95, PRKAG1, STAT5B, DNAJC9, RASA2, RHOA, STYX, UPRT, RGS19, ATP13A1, PDCD2,
INTS15, SETD1B, GRK2, TLR1, NHLRC3, PSMD3, IFNGR1, SKIC2, DDHD2, PRSS42P, PTPN7, SYTL5, UCKL1, PRMT3, MROH8, PTPN1, LOC100507656, YJU2, LYSET, NIN, ZNF335, GALR1, RNF145, FBXL12, KTI12,
MRPS31, RPA1, DNM2, BCLAF1, POMP, ELP6, POLR3F, TLX2, SLFN13, ZNF236, KDM3A, MYC, LRIG2, FAM131B, UCN3, SLC16A1, CHST3, GATAD1, HCLS1, PARP8, KLHL38, SNX30, PTPN4, MAF1, SSTR1,
NT5DC1, ERI1, C5orf34, TRIM56, ELMO1, PRPF6, C19orf81, SLC37A1, DMAC1, DHX16, ATG2A, MORN3, INTS3, SENP7, SDAD1, CRKL, RAD52, LY6G5C, RELA, PCNT, SCAMP4, EEF1B2, IQCJ, PROX2, MORC3,
AZI2, PTGER1, LCP1, CYB561D1, CCDC134, DHX15, LRIF1, HSD17B8, RPL4, CCL17, LINS1, JAK2, TMEM50A, MAPK14, TUT4, OR11H4, SGF29, KDM5A, MN1, DDX5, ABI1, SLC50A1, PRRC2C, NFKBIB, BLMH,
KATNB1, NCOA2, SEC31B, SUGP2, WNT6, RBM6, ZNF593, GPS2, TMOD3, ACTR2, NKAIN3, TMC1, PHF8, AVEN, HSDL1, IFT80, LTA4H, SYPL2, SECISBP2, OR6X1, FDXR, NEURL3, METTL3, DGUOK, ICOS,
GALNTL5, PPP3CC, ARPC5, IRGM, SLC4A9, LRRC46, ADAD1, ZFYVE27, MBD3L1, OR52K2, SOCS3, LDB1, EEF2KMT, TTF1, RNF31, ATP8B2, DPEP3, USP28, MC1R, RPS18, SYNGAP1, SLU7, DTD2, FOXO1, LRWD1,
OR10A6, ZFAND2B, SLC25A45, MGST2, WDFY4, DCPH1, HLA-G, RIN3, RGS1, CXCR5, KRTAP5-4, MYO1F, NRROS, BTLA, HAAO, ARL5C, FCMR, CD72, SLC35C1, CDC42SE2, GUCA1B, RAP1GAP, PIGH, ZXDC, CCDC69,
CD226, RBM48, OAZ3, DDX21, SESN1, UBE2H, FBXL8, KDM4B, RPL15, RASGRP1, MCOLN3, DENND2C, MSN, RGS10, OR2Z1, HPCAL1, TSPAN32, FNDC9, PPT1, SCAMP3, MTFMT, PAX7, NFKBIE, SURF6, AP4E1,
KLHL15, BRAT1, SLAMF8, BRD9, SYNJ2BP, PRPF8, RPP40, FPR1, GABPA, CDKN2D, NUP58, RPL22L1, GABRR2, HSD3B2, BORCS8, MRPS9, RRAS2, GIN1, ZNF7, CLP1, BZW1, TRIM72, SAFB, B3GAT2, OR2T8,
MAP3K2, TCOF1, DMTF1, FIP1L1, AGFG1, CFC1, HNRNPDL, SLC7A14, MDP1, BCAP29, SLTM, SSTR3, LRGUK, PUS1, TNFAIP3, NT5C1B, ARID4B, CREB1, LASP1, FRMPD2, MAK, HNRNPR, SLC24A4, TLCD5, RESF1,
RCBTB1, POLG2, HLA-DOB, FAM110D, SSTR5, SYNRG, PFN1, RBL1, TMEM81, PML, ZNF18, FOXL1, PDLIM1, ACTRT2, RPLP1, RTKN2, NAA25, MS4A2, ZNF407, TOP3A, KCNQ4, OR9K2, CCNDBP1, EIF2S3, ATP6V1E2,
SLC22A7, PAX4, NEIL1, NUDT6, MIP, ARIH2, DDIT4, PLXNA4, SUSD1, SF3B2, QPRT, NBEAL2, SHPRH, NKX1-2, CABIN1, L3MBTL3, GJA8

Low expression (344):
RNF216 OR52N1 TSC22D1 RHOB PRUNE1 MAST2 TRIM41 MXD4 LUZP1 SLC34A2 DYSF WIPI1 BRI3 H2BC4 FABP5 DGAT1 ARHGEF17 ZBTB7B IDH1 DSTN BNIP3 FKBP9 RAB12 CTTN RAMP2
H1-0 PLA2G15 CARHSP1 ADAM9 KIAA1191 SORBS3 EFHD1 ZNF266 B3GNT4 DAG1 NHSL3 PRNP VCL SBF2 CTNND1 OSBPL10 MAP4K3 RAPGEF5 AGRN SYPL1 CD151 MYADM ZCCHC24 LRPAP1 SANBR
SASH1 SERF1A DYNLL2 GET4 PLEKHG3 BMPR2 PLCB3 SPSB2 CPE MAPKBP1 ATP2A2 RMDN2 ZNF613 TSLIG2 FHL1 CISD1 ERRFI1 ZSWIM8 TMEM218 TLCD3A TSKS DENND5A GABARAPL1 GNAQ FNDC4
FOSL2 ARL1 SV2A KCTD3 COPS7B PTOV1 NOL12 GLT8D1 GEMIN8 PLS3 MYRF CDK16 MAP1LC3A HDLBP LRP1 SNX13 COL4A1 COQ5 DAAM1 STK3 MAGED1 CD14 FNDC3B RILPL1 TRIM3
PRKRA CBX1 WWTR1 APLP2 LANCL2 RAPH1 CCNH RUSC2 DMTN KLF9 SEC14L2 MPI PCGF3 THOP1 GORASP2 CTBP2 VPS37C CHMP5 TNS3 POLB TBCB CYFIP1 AFDN ABT1 LGMN
MMGT1 PLPP3 ZNF608 NF1 LRTOMT PLVAP CD63 PLXNA1 TBC1D23 WDFY3 TP53INP2 MLF2 MAP4K5 OOEP ACVR1 CACNA1G UQCR11 KTN1 NCKAP1 AGAP1 DBI CLMP ARRDC3 LAMP1 MOCS2
COX7A2 RCAN1 RANBP6 PTPMT1 SCAMP1 FBXO6 CCDC88A APH1A CEP170B MORN2 FERMT2 BMPR1A VEGFA TPI1 EHBP1 KHDRBS3 CRIP2 RALGDS HUNK ATF6 PACSIN2 DAB2IP TMBIM1 OR2A14 TCF4
CTNNA1 CDC42BPB SLC31A1 TBC1D12 LGR4 DYNLT3 USP46 RABL2A TM2D2 TMCC3 GAS6 NDUFC2 PLD2 PLPP1 NDUFS5 TTC8 R3HDM2 LPGAT1 RIN2 MPRIP ID1 ZFYVE21 TJP1 EXT1 GPX4
NDUFA12 ZDHHC2 PKD2 ALDH2 NENF MRPL14 LAMC1 GADD45G TIMP3 DOK4 IGSF3 PLXNB2 CD81 NUDT4 NICN1 BHLHE40 SUCLA2 APP ROBO4 NDUFB9 STX7 IFT43 KIAA0930 RNF11 SECTM1
CDC42EP4 SRXN1 PCDHGB1 ABHD4 TIMM8B POMGNT1 CHCHD2 CHST14 ABCD3 BICC1 GNAT2 KIFC3 KIF13A TSG101 TMEM38B FNBP1L MARCKSL1 SLC35B1 RHOQ GJA1 SCD GAB1 ASNS CPPED1 SDC4
ATP5ME BTF3L4 LCMT1 DUSP22 DTWD1 FMNL2 TSEN34 GKAP1 NREP PRDX2 SLC12A2 PLTP MEA1 ARPP19 TMEM63B CD99L2 ITGB5 LAMB1 GRN LAMA5 TBC1D19 DELE1 CBR4 INSIG1 PHLDA1
IKBIP LHFPL6 FAT1 SUFU TMBIM4 ROMO1 LDLRAD3 TIMP1 S100A1 KPNA6 HDAC6 ARHGAP32 PRXL2A KCTD17 PRKCI KANK3 GREM2 LXN NAXE RHBDF1 UQCC2 NDUFB6 WASL BLOC1S5 TSSK3
PGP GDE1 HK2 MARCKS NAA50 NOTCH2 DLK1 DOCK7 ITPRID2 RAB5B ATP6V0B SULF2 NUDT2 SIX5 RBBP9 CAVIN2 CLDN12 RCAN2 SLC25A1 GPT2 IGFBP5 AHCYL1 PRKAR2A RHOJ PTCRA
ACP2 MARK4 RHEB CHCHD10 FECH ODR4 RIPOR1 MYO9A SERPINE2 RNF208 ATP6V1G1 DUSP16 FGFR1 MORN1 CNN3 CLU KDELR2 NR2F2 SEC63
